Organism: Homo sapiens
Source: Gene Ontology annotations
Aspect: molecular function
Evidence codes: IBA biological aspect of ancestor; IDA direct assay; IEA electronic annotation; IMP mutant phenotype; ISS sequence or structural similarity; TAS traceable author statement

Genes annotated directly (22):
- ABCB1 (ATP binding cassette subfamily B member 1): enables, IMP (occurs in choroid plexus epithelial cell) PMID:25986174; IDA (occurs in apical plasma membrane; has input huperzine A) PMID:28587984; IDA (has input rhodamine 123) PMID:28757552; IBA
- ABCC1 (ATP binding cassette subfamily C member 1 (ABCC1 blood group)): enables, IMP (occurs in choroid plexus epithelial cell) PMID:25986174; IDA PMID:7961706; IDA PMID:9281595; IEA; 1 more
- ABCC2 (ATP binding cassette subfamily C member 2): enables, IDA PMID:11500505
- ABCC3 (ATP binding cassette subfamily C member 3): enables, IDA (has input 17beta-estradiol 3-O-(beta-D-glucuronide)(1-)) PMID:18698235
- ABCC4 (ATP binding cassette subfamily C member 4 (PEL blood group)): enables, IDA PMID:11856762; IMP (occurs in choroid plexus epithelial cell) PMID:25986174
- ABCC5 (ATP binding cassette subfamily C member 5): enables, IDA (occurs in basal plasma membrane; occurs in epithelial cell; has input S-(2,4-dinitrophenyl)glutathione; occurs in basal plasma membrane; occurs in epithelial cell) PMID:10840050
- ABCG2 (ATP binding cassette subfamily G member 2 (JR blood group)): enables, ISS (has input mitoxantrone); IEA
- ATRAID (all-trans retinoic acid induced differentiation factor): enables, IDA (occurs in lysosomal membrane) PMID:29745899; IEA
- RALBP1 (ralA binding protein 1): enables, IDA (has input doxorubicin) PMID:10924126
- SLC17A3 (solute carrier family 17 member 3): enables, IDA PMID:20810651; IBA
- SLC19A1 (solute carrier family 19 member 1): enables, ISS (has target start location cerebrospinal fluid; has target end location choroid plexus epithelial cell); IEA
- SLC22A1 (solute carrier family 22 member 1): enables, IEA
- SLC22A2 (solute carrier family 22 member 2): enables, IDA PMID:16394027
- SLC22A6 (solute carrier family 22 member 6): enables, IDA PMID:14675047
- SLC22A8 (solute carrier family 22 member 8): enables, IDA PMID:11669456
- SLC2A1 (solute carrier family 2 member 1): enables, IEA
- SLC31A1 (solute carrier family 31 member 1): enables, ISS; IEA
- SLC37A3 (solute carrier family 37 member 3): enables, IDA (occurs in lysosomal membrane) PMID:29745899; IBA; IEA
- SLC43A3 (solute carrier family 43 member 3): enables, IDA PMID:30910793
- SLC47A1 (solute carrier family 47 member 1): enables, IDA PMID:16330770; IDA PMID:17509534; IEA; IBA
- SLC47A2 (solute carrier family 47 member 2): enables, IEA
- SLC67A1 (solute carrier family 67 member 1): enables, TAS

Further genes annotated to more specific terms (7):
- ABCA8 (ATP binding cassette subfamily A member 8)
- ABCC10 (ATP binding cassette subfamily C member 10)
- ABCB5 (ATP binding cassette subfamily B member 5)
- ABCB11 (ATP binding cassette subfamily B member 11)
- ABCA3 (ATP binding cassette subfamily A member 3)
- ABCC11 (ATP binding cassette subfamily C member 11)
- SLC46A1 (solute carrier family 46 member 1)

GO term: xenobiotic transmembrane transporter activity
Enables the directed movement of a xenobiotic from one side of a membrane to the other. A xenobiotic is a compound foreign to the organism exposed to it. It may be synthesized by another organism (like ampicilin) or it can be a synthetic chemical.
Identifier: GO:0042910
Parent terms: is a transmembrane transporter activity
Child terms with annotated genes: ABC-type xenobiotic transporter activity (14); methotrexate transmembrane transporter activity (2)
